# trehalase activity

Organism: Candida tropicalis MYA-3404
Source: Gene Ontology annotations
Aspect: molecular function
Evidence codes: IEA electronic annotation

Catalysis of the hydrolysis of trehalose or a trehalose derivative.

Genes annotated directly (1):
- NTH1 (alpha,alpha-trehalase NTH1): enables, IEA

Further genes annotated to more specific terms (1):
ATC1

Identifier: GO:0015927
Parent terms: is a hydrolase activity, hydrolyzing O-glycosyl compounds
Child terms with annotated genes: alpha,alpha-trehalase activity (2)
